other organism cell membrane
Homo sapiens, Gene Ontology annotations

The cell membrane of a secondary organism with which the first organism is interacting.

Identifier: GO:0044218
Parent terms: is a other organism part
Aspect: cellular component
Evidence codes: IDA direct assay; IEA electronic annotation

Genes annotated directly (7):
- C5 (complement C5): is active in, IDA PMID:27052168; IDA PMID:30552328; IDA PMID:30643019; IDA PMID:32569291
- C6 (complement C6): is active in, IDA PMID:27052168; IDA PMID:30552328; IDA PMID:32569291 | located in, IEA
- C8A (complement C8 alpha chain): is active in, IDA PMID:27052168; IDA PMID:30552328 | located in, IEA
- C8G (complement C8 gamma chain): is active in, IDA PMID:27052168; IDA PMID:30552328
- C9 (complement C9): is active in, IDA PMID:27052168; IDA PMID:30552328; IDA PMID:34752492 | located in, IEA
- C7 (complement C7): is active in, IDA PMID:27052168; IDA PMID:30552328; IDA PMID:32569291 | located in, IEA
- C8B (complement C8 beta chain): is active in, IDA PMID:27052168; IDA PMID:30552328 | located in, IEA
